# negative regulation of intrinsic apoptotic signaling pathway (GO:2001243)

Organism: Mus musculus
Source: miEAA, GO Annotations indirect mature

microRNAs (72):
mmu-let-7b-5p mmu-miR-101a-3p mmu-miR-1187 mmu-miR-1188-5p mmu-miR-1192 mmu-miR-124-3p mmu-miR-125b-2-3p mmu-miR-1264-3p mmu-miR-132-3p mmu-miR-149-5p mmu-miR-150-5p mmu-miR-155-5p mmu-miR-15a-5p mmu-miR-15b-5p mmu-miR-16-5p mmu-miR-181a-5p mmu-miR-182-5p mmu-miR-1904 mmu-miR-1906 mmu-miR-195a-5p mmu-miR-199a-3p mmu-miR-203-3p mmu-miR-204-5p mmu-miR-210-3p mmu-miR-212-3p
mmu-miR-214-3p mmu-miR-21a-5p mmu-miR-224-5p mmu-miR-29b-1-5p mmu-miR-3065-5p mmu-miR-3067-5p mmu-miR-3072-3p mmu-miR-3098-3p mmu-miR-30b-3p mmu-miR-30e-5p mmu-miR-3105-3p mmu-miR-320-3p mmu-miR-338-5p mmu-miR-340-5p mmu-miR-342-5p mmu-miR-343 mmu-miR-344d-3p mmu-miR-344e-3p mmu-miR-3473d mmu-miR-34a-5p mmu-miR-34b-5p mmu-miR-369-3p mmu-miR-374b-5p mmu-miR-384-3p mmu-miR-3961
mmu-miR-3971 mmu-miR-410-3p mmu-miR-421-5p mmu-miR-425-5p mmu-miR-429-3p mmu-miR-449a-5p mmu-miR-466a-5p mmu-miR-466d-5p mmu-miR-466e-5p mmu-miR-466i-5p mmu-miR-466k mmu-miR-466l-5p mmu-miR-466p-5p mmu-miR-468-3p mmu-miR-495-3p mmu-miR-497a-5p mmu-miR-503-5p mmu-miR-674-5p mmu-miR-709 mmu-miR-712-5p mmu-miR-7a-5p mmu-miR-9-5p
